# familial atrial fibrillation 6

Organism: Rattus norvegicus
Source: Rat Genome Database disease ontology annotations
Evidence codes: ISO sequence orthology

A familial atrial fibrillation that has material basis in heterozygous mutation in the NPPA gene on chromosome 1p36.22.

Genes annotated directly (1):
- Nppa (natriuretic peptide A): ISO from CTD; ISO from OMIM; ISO from ClinVar PMID:25741868

Identifier: DOID:0061375
Synonyms: ATFB6
Parent terms: is a familial atrial fibrillation; is a autosomal dominant disease
